Organism: Rattus norvegicus
Source: Rat Genome Database disease ontology annotations
Evidence codes: ISO sequence orthology

Genes annotated directly (1):
- Gpr143 (G protein-coupled receptor 143): ISO from OMIM; ISO from ClinVar PMID:15965158

Disease: congenital nystagmus 6
A congenital nystagmus that has material basis in hemizygous of homoxygous mutation in the GPR143 gene on chromosome Xp22.2.
Identifier: DOID:0111795
Synonyms: congenital nystagmus 6, X-linked; NYS6
Parent terms: is a congenital nystagmus
